# PMC5565368-elife-23611-fig4-data3.xlsx-Human Down-Unnamed 8

Organism: Homo sapiens
Source: Enrichr library Rummagene signatures
Set type: gene sets mined from supplementary tables of open-access papers
Resource: https://rummagene.com/

Labelled down (285):
PRCP, UGT2B28, CHST6, TGM1, ALDH5A1, SLC22A2, IMPA2, KCNK4, ADH5, ASNSD1, SNRNP25, AGXT, CHPF, ECE2, DPM3, CHST5, PTCHD3, PEPD, BUB3, FLOT2, SMPDL3B, MOSPD2, DNAAF2, FRRS1, MFSD6,
GRHPR, SLC3A1, TGFB3, TLR3, MECOM, ACSS2, UBA3, GULP1, SPA17, KCNAB2, PNLIP, GGTLC1, CMAS, NCAM1, MAN2B1, PCYT1A, GSTT2, NAGK, PLCXD1, SEMA5A, ZFP62, UGT2B4, TANC2, SORD, GUSB,
TRPV1, FOXRED1, PRDX6, CISD3, HYI, RTN4RL2, IGF1R, H2AC8, REEP2, HPGD, SOAT1, TNFRSF4, UGT2B7, PDXP, ALDH6A1, HAO1, KLK1, DNAAF1, HSD17B11, SLC7A1, SLC13A4, UGT1A4, TIMELESS, LRP1, XDH,
NUPR1, LIPT1, FADS1, AQP6, DLX6, PNLIPRP2, ABHD3, NPR1, ASL, MDH1, GCK, CRHR2, HSD17B14, SPTBN5, FOXO4, H2AC4, PGP, KCNJ12, MOV10, ZC3H6, GLB1L, CYB5R2, CTRC, SAMD11, PLSCR1,
SLC17A5, IDH1, UGT1A5, PIN4, SLC7A7, TALDO1, LIPK, PDK3, ABCB11, RFK, HDAC6, EXO1, UGT1A3, CYP4V2, IGLON5, PYCR1, GLYCTK, CNTNAP2, SLC22A16, NCKAP5, PPIL3, CRY2, CLIP2, FBLN2, GGTLC2,
CYP27B1, DDO, MTHFD1, PTGER3, EPHX1, RCHY1, DHRS7, RPEL1, TACR3, SLCO2B1, FGGY, ARL3, PEX6, RECK, ZFHX4, MSTN, HYKK, SLC7A5, ARSI, OAT, KYAT3, MFSD11, DRGX, TKT, FAM13C,
AJM1, SLC12A2, CLEC4G, DUOXA1, USP31, SLC22A4, SLC7A9, IMPA1, ABCA12, TBC1D19, SLC6A8, RASGEF1B, GGT3P, CYP3A5, GLI2, SLC51A, ACE, CYP24A1, OSTF1, GLG1, CYP4A11, RFNG, SEH1L, KCNJ18, LHX8,
HADHA, BMI1, RRAD, ATF7IP, ZNF503, BOK, NOTCH1, RNF26, UGT2B10, TMEM138, FAHD1, CYB561, SDR16C5, SLC26A11, SPON1, CA7, TREH, HSDL2, GOT1, ISLR2, TTPAL, DHTKD1, GCAT, SLC5A5, ZFTRAF1,
ASAH2, ACO1, GCDH, CHST11, AOX1, UGT2B11, MTTP, PISD, ECE1, GGT1, SLC2A6, SLC35B4, RGN, NPC2, C1S, MDGA2, PREP, PTRH2, SLC6A2, UGT2B15, BLVRB, L2HGDH, CLCN2, MIOX, INSRR,
NECAP2, ACACA, TBXAS1, ERMP1, PIK3AP1, MIMS2, MPPE1, SCARB2, ABCB4, CES1, ABCG2, CRAT, UGT1A1, PKN2, GALK2, POR, GLS, TMEM53, MSRA, PGM1, UQCC6, AKR1A1, ALDH2, OPN4, GSTT2B,
SLC2A8, CRYL1, SNX17, AKR1B15, CYP4A22, KIAA0513, GPR139, SULT4A1, CES1P1, SATB1, AKR1B10, NIT2, ABCG1, GGTLC3, MINPP1, CPB1, NAGLU, CTSF, HEXA, SLC45A2, UGT2B17, ALDH7A1, COMMD3-BMI1, ACAT1, NLGN2,
GGT2P, ACSF2, SLC36A3, UQCC5, MMD, RPE, PDXK, KDM1B, TNS3, GALM

Study: PMC5565368
